Structure: lamina propria of sinovaginal bulb
Species: Mus musculus
Database: Alliance of Genome Resources curated wild-type expression
Description: The lamina propria of sinovaginal bulb (syn: mesenchyme of sinovaginal bulb) (TS:24-TS:27) is located between the epithelial layer and the muscle. Marked by Foxf1a, Crabp1, Amhr2 at E17 (Abler et al, 2011).
Identifier: EMAPA:32259
Parent terms: is a female lower urogenital tract mesenchyme; part of sinovaginal bulb; part of lamina propria of vagina
Aspect: anatomical structure

Genes expressed here (44):
- Actg2 (actin, gamma 2, smooth muscle, enteric): (TS25, RNA in situ)
- Ar (androgen receptor): (TS25, immunohistochemistry) PMID:21905163
- Axin2 (axin 2): (TS25, RNA in situ)
- Bmi1 (Bmi1 proto-oncogene, polycomb ring finger): (TS25, RNA in situ) PMID:21905163; (TS25, RNA in situ)
- Bmp2 (bone morphogenetic protein 2): (TS25, RNA in situ); (TS25, RNA in situ) PMID:21905163
- Cd44 (CD44 antigen): (TS25, RNA in situ); (TS27, RNA in situ)
- Ddr2 (discoidin domain receptor family, member 2): (TS25, RNA in situ) PMID:21905163; (TS25, RNA in situ)
- Dnmt1 (DNA methyltransferase 1): (TS27, RNA in situ); (TS26, RNA in situ); 2 more
- Dnmt3a (DNA methyltransferase 3A): (TS25, RNA in situ) PMID:21905163; (TS25, RNA in situ); 2 more
- Dnmt3b (DNA methyltransferase 3B): (TS26, RNA in situ); (TS27, RNA in situ)
- Etv1 (ets variant 1): (TS25, RNA in situ); (TS25, RNA in situ) PMID:21905163
- Fgf9 (fibroblast growth factor 9): (TS25, RNA in situ) PMID:21905163; (TS25, RNA in situ)
- Foxf1 (forkhead box F1): (TS25, RNA in situ) PMID:21905163; (TS25, RNA in situ)
- Frzb (frizzled-related protein): (TS25, RNA in situ) PMID:21905163; (TS25, RNA in situ)
- Fzd7 (frizzled class receptor 7): (TS25, RNA in situ)
- Gata2 (GATA binding protein 2): (TS25, RNA in situ) PMID:21905163; (TS25, RNA in situ)
- Ilf3 (interleukin enhancer binding factor 3): (TS25, RNA in situ) PMID:21905163; (TS25, RNA in situ)
- Itga4 (integrin alpha 4): (TS25, RNA in situ)
- Kdm1a (lysine (K)-specific demethylase 1A): (TS26, RNA in situ); (TS27, RNA in situ); 2 more
- Lef1 (lymphoid enhancer binding factor 1): (TS25, RNA in situ); (TS25, RNA in situ) PMID:21905163
- Mbd2 (methyl-CpG binding domain protein 2): (TS25, RNA in situ)
- Mif (macrophage migration inhibitory factor (glycosylation-inhibiting factor)): (TS25, RNA in situ) PMID:21905163; (TS25, RNA in situ)
- Pelo (pelota mRNA surveillance and ribosome rescue factor): (TS25, RNA in situ) PMID:21905163; (TS25, RNA in situ)
- Rnf187 (ring finger protein 187): (TS25, RNA in situ); (TS25, RNA in situ) PMID:21905163
- Ror1 (receptor tyrosine kinase-like orphan receptor 1): (TS25, RNA in situ); (TS25, RNA in situ) PMID:21905163
- Ror2 (receptor tyrosine kinase-like orphan receptor 2): (TS25, RNA in situ); (TS25, RNA in situ) PMID:21905163
- Rspo4 (R-spondin 4): (TS25, RNA in situ)
- Snai1 (snail family zinc finger 1): (TS25, RNA in situ) PMID:21905163; (TS25, RNA in situ)
- Snai2 (snail family zinc finger 2): (TS25, RNA in situ); (TS25, RNA in situ) PMID:21905163
- Srd5a2 (steroid 5 alpha-reductase 2): (TS25, RNA in situ); (TS25, RNA in situ) PMID:21936019; 1 more
- Sulf2 (sulfatase 2): (TS25, RNA in situ) PMID:23074159
- Twist1 (twist basic helix-loop-helix transcription factor 1): (TS25, RNA in situ); (TS25, RNA in situ) PMID:21905163
- Twist2 (twist basic helix-loop-helix transcription factor 2): (TS25, RNA in situ); (TS25, RNA in situ) PMID:21905163
- Wdr77 (WD repeat domain 77): (TS25, RNA in situ); (TS25, RNA in situ) PMID:21905163
- Wif1 (Wnt inhibitory factor 1): (TS25, RNA in situ) PMID:23087175; (TS25, RNA in situ); 1 more
- Wnt2 (WNT family member 2): (TS25, RNA in situ)
- Wnt2b (wingless-type MMTV integration siteWNT): (TS25, RNA in situ)
- Wnt3a (WNT family member 3A): (TS25, RNA in situ)
- Wnt5a (WNT family member 5A): (TS25, RNA in situ)
- Wnt5b (WNT family member 5B): (TS25, RNA in situ)
- Wnt6 (WNT family member 6): (TS25, RNA in situ)
- Wnt9a (WNT family member 9A): (TS25, RNA in situ)
- Wt1 (WT1 transcription factor): (TS25, RNA in situ); (TS25, RNA in situ) PMID:21905163
- Zeb2 (zinc finger E-box binding homeobox 2): (TS25, RNA in situ)
